Organism: Homo sapiens
Source: Harmonizome dataset Klijn et al., Nat. Biotechnol., 2015 Cell Line Gene Mutation Profiles
Set type: cell line
Association: gene-cell line associations by mutation of gene in cell line
Measurement: single nucleotide polymorphism by microarray

Genes (83):
KIF20B SLC38A12 ZNF2 ELAPOR2 PIEZO1 SEC23IP COL6A2 MRPS16 HDHD3 PRKAG2 LPAR3 MGAT5 CDK5RAP2 TRAPPC5 PGP CLUH HNRNPUL1 RHOC STAT6 UBOX5 FAM162A DDX3X TBC1D1 FBN2 SLC9A1
PIP4P1 CENPE NAV2 SLC52A2 TMEM132D FLNA ABL1 HECA DOK4 NUP133 URI1 MCM6 EIF4ENIF1 SCAF1 SOD1 FAM184A PINK1 DGKZ EXOSC10 MLH3 EIF4G1 DHX57 USE1 EXD2 PTK2B
ITGA6 C10orf88 MRC2 BIRC6 UBE2D1 VSIG10L DNAJC4 PTPN9 PLAAT3 UVSSA SEC31A MAGEF1 RMI2 ANKRD26 DCAF5 ZFAND1 DNAJB14 KANK2 TWIST1 EZH2 GMPR2 DNA2 ERLIN2 MAP3K4 FANCI
GEM ALDH1B1 TANC1 SEMA4F NAF1 ZNF8 HACD1 ASPH

Gene list: MDA-MB-436
